Gene list: PMC10015223-can-22-1444 Supplementary Data 2 suppsd2.xlsx-K2-ATF3 Peaks Context3-Nearest Ensembl ATF3
Species: Homo sapiens
Database: Enrichr library Rummagene transcription factors
Study: PMC10015223
Set type: gene sets mined from supplementary tables of open-access papers
Resource: https://rummagene.com/

Genes (666):
AARSD1, ABCA3, ABCB1, ABCC2, ABCG8, ABHD14B, ACOT1, ACOT2, ADCY5, ADPRHL1, ADRA2C, AKNAD1, ALDH1L2, ALDH3B1, ALDH6A1, ALDH8A1, ALG14, AMOTL2, ANGPTL6, AOX1, APCDD1, APEX1, APOA2, APOBR, APPL1,
ARHGAP39, ARHGEF10, ARHGEF38, ARID3A, ARRB2, ARTN, ASF1A, ASPNAT, ASPSCR1, ASRGL1, ASS1, ATF4, ATF5, ATL3, ATP1A4, AVIL, B4GALT3, B4GALT6, BAG2, BAG4, BAG6, BAIAP3, BBOF1, BCL2L2, BCL9,
BEND6, BEST1, BLZF1, BMP8A, BMP8B, BRCC3, BRF2, BSPRY, BTN2A1, BTN2A2, BTN2A3P, C1R, C1S, CA13, CACFD1, CACNA1A, CACNA2D2, CADM1, CAMK2N2, CAMP, CATSPERZ, CCDC17, CCDC170, CCDC183, CCDC28A,
CCDC30, CCDC33, CCDC43, CCDC71, CCRL2, CD48, CDC37L1, CDC42EP5, CDC73, CDH4, CDK5R2, CEACAM19, CELF6, CES1, CES1P1, CFB, CFH, CGAS, CHCHD10, CHD5, CHPT1, CHRNA5, CHRNB2, CHST1, CILP,
CILP2, CISH, CITED1, CLCC1, CLEC11A, CLEC18A, CLEC18B, CLEC18C, CLEC3B, CLEC4A, CMKLR2, CNTNAP3, CNTNAP3B, CNTNAP3C, COA6, COL12A1, COL16A1, COL18A1, COL5A3, COLEC10, CORIN, CPA4, CPLX1, CPT1C, CRACR2B,
CRBN, CRELD2, CRYBB3, CSF1, CXCL1, CXCL2, CXCL3, CYP2E1, CYP2S1, CYP7B1, CYP8B1, DAGLA, DBN1, DBP, DCAF10, DDIT3, DENND4B, DET1, DIPK1B, DLK2, DLL3, DLX4, DMBT1, DMGDH, DMTN,
DNAH1, DNAH10, DNM3, DOC2A, DPEP2, DPYD, DRC8, DUSP22, E2F5, EBF3, EBF4, EEF1B2, EFCAB8, EGFL6, EGLN2, EGR1, EGR3, EID2B, EIF1, EIF1AX, EIF1AY, EIF1B, ELOB, ELOVL1, ENPP4,
ENTPD8, EPCAM, EPHB2, EPPK1, ERMAP, ESRRB, EVX1, EXOC8, EXOSC3, EXOSC6, F3, FAM117B, FAM131A, FAM131B, FAM167B, FAM219A, FAM228B, FAM81A, FASN, FBP2, FCMR, FGF21, FGFR1, FICD, FOXC2,
FOXE1, FOXI3, FOXL2, FRS3, FSIP1, FUT1, FZD2, G0S2, G6PD, GABARAPL1, GABARAPL3, GARIN1B, GBA2, GDAP1L1, GFPT2, GGN, GKAP1, GLIPR1L2, GLP1R, GLRB, GLTPD2, GLYCTK, GNL3, GPANK1, GPBP1L1,
GPR27, GPR35, GPR45, GPR83, GPT2, GRIN2C, GRINA, GRTP1, GTF2IRD2, GTF2IRD2B, GTPBP2, GULP1, GZMM, HACD2, HAX1, HBA1, HBA2, HDC, HDHD2, HEMK1, HLA-DQB1, HLA-DQB2, HMOX1, HNF4A, HOXB2,
HOXB3, HOXB8, HOXB9, HOXD3, HR, HRH2, HRK, HSPA1A, HSPA5, HUWE1, IDH1, IFT74, IGDCC3, IKBKB, IL17RD, IL4I1, IMPDH2, INHA, INHBE, INPP5J, INPP5K, IPO4, IRX3, IRX4, ISL2,
ITGA10, ITGA11, ITGAM, ITGAX, ITIH3, ITIH4, JAKMIP3, JDP2, JMJD4, JRK, JSRP1, JUN, KCNG2, KCNJ11, KCNK12, KCNQ1, KCNQ4, KCNT2, KCP, KIAA0513, KIF21B, KLHDC1, KLHL9, KRCC1, KRTCAP2,
LAMB2, LAT2, LBX2, LCK, LCN12, LCN2, LDOC1, LGALS4, LGI2, LIF, LRGUK, LRP8, LRRC24, LRRC61, LRRC75A, LRRIQ4, LRRN1, LRRTM1, LSM10, LTB4R, LTB4R2, LTF, LY6K, LYRM2, M1AP,
MAB21L4, MADCAM1, MAFG, MAGI2, MAN1C1, MAPK15, MAPT, MC1R, MDN1, MED8, MINDY1, MISP3, MNX1, MPST, MRM2, MRNIP, MROH8, MRPL53, MS4A8, MSRB3, MSX1, MTCL1, MTO1, MYH3, MYLK4,
MYO1G, MYO1H, MYO7A, MYOCD, NALF2, NAT8, NAT8B, NCAN, NCDN, NEK6, NETO2, NFAM1, NFKBIL1, NHSL2, NME1-NME2, NME2, NME2P1, NOL7, NPB, NPL, NQO1, NR0B1, NR1I3, NRAP, NREP,
NTN1, NUTM2A, NUTM2B, NUTM2D, NUTM2E, NUTM2F, NUTM2G, ODC1, OLFM2, OPLAH, OPN3, OR2A4, OR2A7, OSBPL10, OSGIN1, OSTM1, OTUB2, P2RX7, PANX2, PAQR6, PCBP3, PCDHAC1, PCDHGB5, PCK2, PCM1,
PCSK1N, PCSK9, PDE5A, PDE6B, PDXP, PECR, PEX6, PFDN2, PGPEP1, PHF1, PHF7, PIANP, PIGO, PIM3, PIP5K1A, PIR, PITPNM3, PKN3, PLA1A, PLA2G7, PLD6, PLEKHG4, PLGRKT, PLIN1, PLIN4,
PLIN5, PLPP5, PLPP6, PNCK, PODXL2, POGZ, POLR1E, POLR3D, POPDC2, POR, PPP1R1B, PPP1R3F, PPT1, PRDM16, PRDM6, PREX1, PRKCB, PRPF3, PRR36, PRSS1, PRSS2, PRSS22, PRSS3, PRSS3P2, PSD,
PTCH2, PTGES3L-AARSD1, PTGR2, PTP4A3, PUS3, PVR, PYCR1, RAB15, RAB17, RAB34, RAB3IL1, RAB40A, RAB40AL, RAB40B, RABGGTB, RALGAPA1, RANBP17, RARRES2, RASIP1, RASL10A, RBPMS, RCAN2, RDH10, RDH16, RDH8,
REEP1, RGL2, RIMKLA, RIMOC1, RNF187, RNPC3, RO60, RP1L1, RPL12, RPL14, RPL28, RPL3, RPL4, RPP25L, RPS12, RPS17, RPS27, RRAGD, RSPH10B, RSPH10B2, RTN4RL2, RUNDC3B, RUNX3, RWDD2A, S100A5,
SALL2, SAMD12, SCARF1, SCARF2, SCG5, SCN5A, SCNN1A, SDCBP, SDE2, SEC11C, SEC63, SECTM1, SEMA3B, SEMA3F, SERTAD3, SGSM1, SHFL, SLC10A4, SLC16A1, SLC16A6, SLC22A13, SLC22A14, SLC25A21, SLC25A23, SLC25A51,
SLC25A52, SLC29A1, SLC29A2, SLC33A1, SLC45A2, SLC51B, SLC71A1, SLC9A3, SLPI, SNAPC3, SNX22, SOBP, SPATA25, SPDYA, SPESP1, SPTBN5, SREBF1, SREBF2, SRGAP3, SRGN, SRXN1, SSBP3, SSC5D, SSR2, SSTR5,
ST3GAL3, ST8SIA5, STEAP2, STMN3, STON1, STON1-GTF2A1L, STXBP5L, SULT2A1, SUPV3L1, SYNGR1, SYP, SYPL2, SYT15, SYT15B, TAGLN, TAS2R10, TATDN1, TBCC, TEN1, THNSL2, THTPA, TIMM23, TIMM23B, TKT, TLCD2,
TLE2, TLN1, TLR9, TMEM115, TMEM139, TMEM141, TMEM145, TMEM158, TMEM234, TMEM42, TMEM53, TMEM88, TMIE, TNFSF13B, TOE1, TP53I11, TPRN, TRIM46, TRIM68, TRIP11, TRMT13, TSEN15, TSPAN1, TSPAN7, TSPYL2,
TTBK1, TTLL3, TTLL7, TUBA8, TVP23B, TVP23C, TVP23C-CDRT4, TXNDC5, TYW3, UBA1, UBE2J1, UBE2W, UBXN8, UCP2, UGT1A10, UGT1A7, UGT1A8, UGT1A9, ULBP1, ULBP2, ULBP3, ULK2, UNKL, VEPH1, WDR26,
WFIKKN1, WNT9A, WSCD1, XPOT, XYLB, YPEL1, YRDC, ZBTB7B, ZC2HC1C, ZC3H12A, ZC3HAV1L, ZCWPW1, ZFAND1, ZFP2, ZFP28, ZFP41, ZKSCAN7, ZMYND12, ZNF217, ZNF239, ZNF32, ZNF354C, ZNF382, ZNF467, ZNF471,
ZNF486, ZNF496, ZNF506, ZNF516, ZNF569, ZNF575, ZNF679, ZNF691, ZNF696, ZNF7, ZNF722, ZNF735, ZNF839, ZNF852, ZNF879, ZNF880
